maxillary nerve
Drosophila melanogaster, Alliance of Genome Resources curated wild-type expression

Nerve that connects to the maxillary appendages.

Identifier: FBbt:00100334
Synonyms: maxillar nerve; MxN
Parent terms: is a nerve
Child terms with annotated genes: embryonic/larval maxillary nerve (2); adult maxillary nerve (3)

Genes expressed here (1):
- Or85e (Odorant receptor 85e): (adult stage, in situ reporter) PMID:16772169

Further genes annotated to more specific terms (5):
- lilli (lilliputian)
- Ddc (Dopa decarboxylase)
- Lk (Leucokinin)
- NaCP60E (Na channel protein 60E)
- Eaat2 (Excitatory amino acid transporter 2)
